# icosanoid secretion

Organism: Homo sapiens
Source: Harmonizome dataset GO Biological Process Annotations 2023
Set type: biological process
Association: gene-biological process associations from curated gene annotations
Measurement: association by literature curation

The controlled release of icosanoids, any of a group of C20 polyunsaturated fatty acids from a cell or a tissue. (Gene Ontology, GO_0032309)

Genes (13):
ABCC4, ACE, ANXA1, BDKRB2, DRD2, DRD3, DRD4, LEP, NMUR2, NOS2, PLA2G1B, PLA2G5, PNPLA8

Link: http://amigo.geneontology.org/amigo/term/GO_0032309
